circadian temperature homeostasis
Gallus gallus, Gene Ontology annotations

Any homeostatic process in which an organism modulates its internal body temperature at different values with a regularity of approximately 24 hours.

Identifier: GO:0060086
Synonyms: circadian thermoregulation
Parent terms: is a temperature homeostasis; is a circadian rhythm
Aspect: biological process
Evidence codes: IEA electronic annotation

Genes annotated directly (2):
- NR1D1 (nuclear receptor subfamily 1 group D member 1): involved in, IEA
- TNFRSF11A (TNF receptor superfamily member 11a): involved in, IEA
